GO term: C-4 methylsterol oxidase activity
Species: Caenorhabditis elegans
Database: Gene Ontology annotations
Description: Catalysis of the reaction: 4,4-dimethyl-5alpha-cholest-7-en-3beta-ol + 6 Fe(II)-[cytochrome b5] + 5 H+ + 3 O2 = 4alpha-carboxy-4beta-methyl-5alpha-cholest-7-ene-3beta-ol + 6 Fe(III)-[cytochrome b5] + 4 H2O.
Identifier: GO:0000254
Synonyms: 4-methylsterol oxidase activity
Parent terms: is a oxidoreductase activity, acting on paired donors, with incorporation or reduction of molecular oxygen, another compound as one donor, and incorporation of one atom of oxygen
Aspect: molecular function
Evidence codes: IBA biological aspect of ancestor

Genes annotated directly (3):
- drd-1 (Fatty acid hydroxylase domain-containing protein): enables, IBA
- F35C8.5 (Cholesterol 25-hydroxylase-like protein): enables, IBA
- F49E12.10 (Fatty acid hydroxylase domain-containing protein): enables, IBA
